Organism: Homo sapiens
Source: Harmonizome dataset HPO Gene-Disease Associations
Set type: phenotype
Association: gene-phenotype associations by mapping disease genes to disease phenotypes
Measurement: association by data aggregation

Genes (63):
- AICDA (activation induced cytidine deaminase)
- DKC1 (dyskerin pseudouridine synthase 1)
- RMRP (RNA component of mitochondrial RNA processing endoribonuclease)
- DCLRE1C (DNA cross-link repair 1C)
- RAG2 (recombination activating 2)
- WRAP53 (WD repeat containing antisense to TP53)
- PGM3 (phosphoglucomutase 3)
- USB1 (U6 snRNA biogenesis phosphodiesterase 1)
- IL7R (interleukin 7 receptor)
- MALT1 (MALT1 paracaspase)
- CD3G (CD3 gamma subunit of T-cell receptor complex)
- FOXN1 (forkhead box N1)
- NHEJ1 (non-homologous end joining factor 1)
- NCF1 (neutrophil cytosolic factor 1)
- ZAP70 (zeta chain of T cell receptor associated protein kinase 70)
- RNF168 (ring finger protein 168)
- CD40LG (CD40 ligand)
- POLE (DNA polymerase epsilon, catalytic subunit)
- CTC1 (CST telomere replication complex component 1)
- ADA2 (adenosine deaminase 2)
- SMARCAL1 (SNF2 related chromatin remodeling annealing helicase 1)
- CYBB (cytochrome b-245 beta chain)
- NOP10 (NOP10 ribonucleoprotein)
- TERT (telomerase reverse transcriptase)
- CD3E (CD3 epsilon subunit of T-cell receptor complex)
- TBCE (tubulin folding cofactor E)
- IL2RG (interleukin 2 receptor subunit gamma)
- ZBTB24 (zinc finger and BTB domain containing 24)
- FREM2 (FRAS1 related extracellular matrix 2)
- TERC (telomerase RNA component)
- GRIP1 (glutamate receptor interacting protein 1)
- UNG (uracil DNA glycosylase)
- NHP2 (NHP2 ribonucleoprotein)
- AK2 (adenylate kinase 2)
- SKIC2 (SKI2 subunit of superkiller complex)
- BUB1B (BUB1 mitotic checkpoint serine/threonine kinase B)
- EPG5 (ectopic P-granules 5 autophagy tethering factor)
- CARD9 (caspase recruitment domain family member 9)
- FRAS1 (Fraser extracellular matrix complex subunit 1)
- XIAP (X-linked inhibitor of apoptosis)
- RBCK1 (RANBP2-type and C3HC4-type zinc finger containing 1)
- TYK2 (tyrosine kinase 2)
- LIG4 (DNA ligase 4)
- CD3D (CD3 delta subunit of T-cell receptor complex)
- SP110 (SP110 nuclear body protein)
- DNMT3B (DNA methyltransferase 3 beta)
- ACP5 (acid phosphatase 5, tartrate resistant)
- NCF2 (neutrophil cytosolic factor 2)
- CHD7 (chromodomain helicase DNA binding protein 7)
- CD40 (CD40 molecule)
- ATM (ATM serine/threonine kinase)
- SEMA3E (semaphorin 3E)
- PRPS1 (phosphoribosyl pyrophosphate synthetase 1)
- LAMTOR2 (late endosomal/lysosomal adaptor, MAPK and MTOR activator 2)
- CD247 (CD247 molecule)
- RTEL1 (regulator of telomere elongation helicase 1)
- RAG1 (recombination activating 1)
- TINF2 (TERF1 interacting nuclear factor 2)
- ADA (adenosine deaminase)
- IKBKG (inhibitor of nuclear factor kappa B kinase regulatory subunit gamma)
- SH2D1A (SH2 domain containing 1A)
- DOCK8 (dedicator of cytokinesis 8)
- CYBA (cytochrome b-245 alpha chain)

Gene set: immunodeficiency
Link: http://compbio.charite.de/hpoweb/showterm?id=HP:0002721
